Relations of Homo sapiens SMC2 in MSigDB transcription factor motif sets, through Pathway Commons

SMC2 has its expression controlled by LEF1; TFDP1.